# WAY-386174

Organism: Homo sapiens
Source: Probes & Drugs

Targets (4):
- GAA (alpha glucosidase): biochemical pActivity 5.05
- FTL (ferritin light chain): biochemical pActivity 4.55
- AMPC: biochemical pActivity 6.2
- MAPT (microtubule associated protein tau): biochemical pActivity 4.82
